# adenosine metabolic process

Organism: Canis lupus familiaris
Source: Gene Ontology annotations
Aspect: biological process
Evidence codes: IBA biological aspect of ancestor; IEA electronic annotation

The chemical reactions and pathways involving adenosine, adenine riboside, a ribonucleoside found widely distributed in cells of every type as the free nucleoside and in combination in nucleic acids and various nucleoside coenzymes.

Genes annotated directly (2):
- NT5C1B (5'-nucleotidase, cytosolic IB): involved in, IBA; IEA
- NT5C1A (5'-nucleotidase, cytosolic IA): involved in, IBA; IEA

Genes annotated directly: involved in, IEA (4):
- ACP3 (acid phosphatase 3)
- ADA (adenosine deaminase)
- LOC106559724 (cytosolic purine 5'-nucleotidase-like)
- NT5C2 (5'-nucleotidase, cytosolic II)

Further genes annotated to more specific terms (3):
- MAPDA (N6-Methyl-AMP deaminase)
- URAD (ureidoimidazoline (2-oxo-4-hydroxy-4-carboxy-5-) decarboxylase)
- XDH (xanthine dehydrogenase)

Identifier: GO:0046085
Synonyms: adenosine metabolism
Parent terms: is a purine ribonucleoside metabolic process
Child terms with annotated genes: adenosine catabolic process (4)
